TG(20:3n6/14:1(9Z)/22:5(7Z,10Z,13Z,16Z,19Z))
Homo sapiens, Harmonizome dataset HMDB Metabolites of Enzymes

Link: http://www.hmdb.ca/metabolites/HMDB53746
Set type: metabolite
Association: protein-metabolite associations by manual literature curation
Measurement: association by literature curation

Genes (34):
- APOA1 (apolipoprotein A1)
- APOA4 (apolipoprotein A4)
- APOA5 (apolipoprotein A5)
- APOB (apolipoprotein B)
- APOC3 (apolipoprotein C3)
- APOE (apolipoprotein E)
- CD36 (CD36 molecule (CD36 blood group))
- CEL (carboxyl ester lipase)
- CES1 (carboxylesterase 1)
- CETP (cholesteryl ester transfer protein)
- CPT1A (carnitine palmitoyltransferase 1A)
- CPT1B (carnitine palmitoyltransferase 1B)
- CPT2 (carnitine palmitoyltransferase 2)
- DGAT1 (diacylglycerol O-acyltransferase 1)
- DGAT2 (diacylglycerol O-acyltransferase 2)
- LIPA (lipase A, lysosomal acid type)
- LIPC (lipase C, hepatic type)
- LIPE (lipase E, hormone sensitive type)
- LIPF (lipase F, gastric type)
- LIPG (lipase G, endothelial type)
- LPL (lipoprotein lipase)
- MGLL (monoglyceride lipase)
- MOGAT1 (monoacylglycerol O-acyltransferase 1)
- MOGAT2 (monoacylglycerol O-acyltransferase 2)
- MOGAT3 (monoacylglycerol O-acyltransferase 3)
- MTTP (microsomal triglyceride transfer protein)
- P4HB (prolyl 4-hydroxylase subunit beta)
- PLB1 (phospholipase B1)
- PNLIP (pancreatic lipase)
- PNLIPRP1 (pancreatic lipase related protein 1)
- PNLIPRP2 (pancreatic lipase related protein 2 (gene/pseudogene))
- PNPLA3 (patatin like domain 3, 1-acylglycerol-3-phosphate O-acyltransferase)
- PNPLA4 (patatin like domain 4, phospholipase and triacylglycerol lipase)
- SLC27A1 (solute carrier family 27 member 1)
